Curated Gene Ontology annotations of one organism
Evidence codes: IDA direct assay

magnesium ion binding (molecular function, GO:0000287)
- VSWAT3_13707 (D-galactonate dehydratase family member VSWAT3_13707): enables, IDA PMID:24697546

Organism: Vibrionales bacterium SWAT-3
